platelet-activating factor acetyltransferase activity
Mus musculus, Gene Ontology annotations

Catalysis of the reaction: 1-radyl-2-acyl-sn-glycero-3-phospholipid + 1-alkyl-2-acetyl-sn-glycero-3-phosphocholine = 1-alkyl-2-lyso-sn-glycero-3-phosphocholine + 1-radyl-2-acetyl-sn-glycero-3-phospholipid.

Identifier: GO:0047179
Synonyms: PAF acetyltransferase activity
Parent terms: is a acetyltransferase activity
Aspect: molecular function
Evidence codes: IBA biological aspect of ancestor; IDA direct assay; IEA electronic annotation; ISO sequence orthology; ISS sequence or structural similarity

Genes annotated directly (4):
- Lcat (lecithin cholesterol acyltransferase): enables, IDA PMID:10393212; IEA; ISO
- Pafah1b2 (platelet-activating factor acetylhydrolase, isoform 1b, subunit 2): enables, IBA; ISO; IEA
- Pafah1b3 (platelet-activating factor acetylhydrolase, isoform 1b, subunit 3): contributes to, ISO; IEA | enables, IBA
- Pafah2 (platelet-activating factor acetylhydrolase 2): enables, IEA; ISS; ISO
